HP_ABNORMAL_VERTEBRAL_BODY_MORPHOLOGY
Homo sapiens, MSigDB 2026.2.Hs, Human Phenotype Ontology

Abnormal vertebral body morphology. Abnormal form of vertebral body, which is the central cylindrical portion of the vertebra that together with other structures such as the vertebral arch, pedicles, laminae, spinous process, transverse processes, and articular facets makes up a vertebra. []

Exact source: HP:0003312

Members (357):
PTCH2, CYP27A1, AKT1, BNIP1, SF3B4, TONSL, VPS35L, STAG2, WNT5A, KYNU, BCL11A, WNT1, TBXT, UGGT1, ITCH, CCDC22, IFITM5, TAPT1, CPLANE1, DNA2, CEP104, TWIST1, FKBP6, PHLDB1, ROR2,
WDR83OS, PAPSS2, IARS2, ARSB, CEP120, CCN2, MIR140, IHH, IDUA, FGFR1, B3GALT6, ARSK, IKBKG, MAP3K7, USP8, TBX15, PPP1R15B, GORAB, SERPINF1, COL11A2, CDH11, BUD23, OTUD5, COL1A1, INPPL1,
POLR3A, TBX6, MMP2, CRTAP, ALPL, LRRK1, OFD1, JAG1, ACP5, AGA, XYLT1, LTBP3, GTF2IRD2, BMP1, KDM6A, CSPP1, DHX37, B3GLCT, MADD, OCRL, SUMF1, PRKAR1A, SLC25A24, ACTB, SLC29A3,
SC5D, HSPA9, MMP14, CSGALNACT1, FLNA, PDE6D, VDR, IDH1, KDELR2, MRPS28, CREB3L1, UFSP2, RAD21, COL2A1, LFNG, NPHP3, MAFB, PLOD1, TBXAS1, COL9A2, KATNIP, B9D2, ATP7A, NOTCH2, RAB33B,
PTDSS1, SF3B2, EXTL3, FGFR3, LOXL3, ABCC9, PRKG2, P3H1, TMCO1, ORC1, TOMM7, RNU4ATAC, ANKRD11, NKX3-2, ARSL, HGSNAT, SFRP4, TBC1D24, COMP, ADAMTSL2, TRAPPC2, GPX4, RMP64, WNT7A, SMARCAL1,
WASHC5, SLC13A1, DDR2, TCTN1, SH3PXD2B, PCYT1A, ACAN, COG4, TRIP11, DMP1, POP1, AIP, EIF5A, FLI1, KMT2D, TNFRSF11A, PLOD2, NMNAT1, MKS1, SEMA3E, NOTCH3, NEU1, RMRP, LTBP1, DNAJC30,
ADA, PEX7, RPS6KA3, COL9A1, NPR2, PAM16, SGMS2, CTBP1, GNS, AHI1, LIMK1, SLC26A2, DHCR7, MAN2B1, TBX2, KIAA0753, RIPPLY2, PDE4D, SPARC, PPIB, GLE1, GJA1, PTCH1, MEG3, HSPG2,
FOXF1, SMAD4, FN1, TOGARAM1, RPL13, STX1A, FGFRL1, KIAA0586, FGFR2, KCNJ8, AIFM1, COL11A1, CHRNG, COG1, DNAJC21, TMEM53, IFT43, GNPAT, ATP6V1B2, PAICS, NAGLU, POR, CLIP2, TMEM67, SALL4,
COL1A2, APC, TCTN3, SEC23A, MATN3, SERPINH1, TCIRG1, UBE3B, SLC35D1, SON, DLL3, DVL1, FANCB, EXOC6B, DLK1, CAPN15, ELN, SOX5, SLC39A13, RSPRY1, RUNX2, CUL7, PIBF1, FUCA1, DST,
B9D1, CFAP410, SRP54, DVL3, RPS19, HDAC6, CCN6, LETM1, TENT5A, P4HB, KIF22, VANGL1, SIX6, LBR, LRP5, ANTXR1, IFT74, AEBP1, ERI1, ALPK3, ZFX, CHD7, COL9A3, EIF2AK3, RINT1,
ENPP1, SGSH, TMEM237, GTF2I, NF1, CANT1, AXIN1, EIF4H, B3GAT3, INPP5E, DYM, SEC24D, ACVR1, FLNB, ATRX, FIG4, FKBP10, NEK1, TMEM270, MESP2, DDRGK1, PYCR1, LRP4, ZBTB20, LAMA5,
CHN1, SOX2, DOT1L, LONP1, NOTCH2NLC, RFC2, NEK8, VANGL2, CHST3, COL10A1, GLB1, GALNS, DMRT2, PIEZO2, PLOD3, FUZ, SBDS, TBL2, PMM2, DPYSL5, TRPV4, IPO8, MMP13, FANCC, NANS,
RTL1, ARL3, ALDH1A2, PIGG, MBD5, DPP9, FZD2, CBS, VPS37D, MAX, NELFA, METTL27, GNPNAT1, XYLT2, GLI3, CEP41, H3-3B, GTF2IRD1, BAZ1B, MYH3, SMOC1, CCDC8, OBSL1, ARL13B, SUFU,
EBP, NSD2, PLEKHM1, SOST, GNPTAB, HES7, WBP11, SKI, TCTN2, PTH1R, CPLX1, HHAT, HYLS1, CLCN7, CBY1, LIFR, PLCB3, TMEM218, HNRNPR, PUF60, BGN, CDK10, GUSB, MIA3, HAAO,
ARMC9, MBTPS2, SLC10A7, NCF1, ALG12, CSF1R, FBN1
